CARD8 inflammasome complex assembly
Homo sapiens, Gene Ontology annotations

The aggregation, arrangement and bonding together of a set of components to form a CARD8 inflammasome complex.

Identifier: GO:0140633
Parent terms: is a canonical inflammasome complex assembly
Aspect: biological process
Evidence codes: IDA direct assay

Genes annotated directly (1):
- CARD8 (caspase recruitment domain family member 8): involved in, IDA PMID:31525884; IDA PMID:33053349; IDA PMID:33420028; IDA PMID:33420033
